Organism: Mus musculus
Source: Alliance of Genome Resources disease annotations
Evidence codes: IEA electronic annotation

Associated genes (1):
- Pnpo: implicated via orthology, IEA based on PNPO (Hsa), pnpo (Dre), sgll (Dme)

Disease: pyridoxamine 5'-phosphate oxidase deficiency
A vitamin metabolic disorder characterized by vitamin B6 deficienc resulting in neonatal-onset of severe seizures that can be controlled with pyridoxal 5'-phosphate treatment that has material basis in homozygous or compound heterozygous mutation in PNPO on 17q21.32.
Identifier: DOID:0111329
Synonyms: PNPOD; PNPO deficiency; PNPO-Related Neonatal Epileptic Encephalopathy; Pyridoxal 5'-Phosphate-Dependent Epilepsy; pyridoxal phosphate-dependent seizures; pyridoxal phosphate-responsive seizures
Parent terms: is a vitamin metabolic disorder; is a epilepsy; is a Brain Hypoxia-Ischemia; is a Metabolic Brain Diseases
